protriptyline
Homo sapiens, DrugCentral

Targets (14):
- SLC6A2 (solute carrier family 6 member 2): inhibitor; mechanism of action; pKi 8.39; transporter
- ADORA3 (adenosine A3 receptor): pIC50 8.96; gpcr
- SLC6A3 (solute carrier family 6 member 3): pKi 5.678; transporter
- CHRM2 (cholinergic receptor muscarinic 2): pKi 6.9; gpcr
- KCNH2 (potassium voltage-gated channel subfamily H member 2): pIC50 5.928; ion channel
- SLC6A4 (solute carrier family 6 member 4): inhibitor; mechanism of action; pKi 7.34; transporter
- CHRM5 (cholinergic receptor muscarinic 5): pKi 6.86; gpcr
- CHRM3 (cholinergic receptor muscarinic 3): pKi 7; gpcr
- HTR2C (5-hydroxytryptamine receptor 2C): pKi 6.5; gpcr
- HRH1 (histamine receptor H1): pKi 7.22; gpcr
- HTR2B (5-hydroxytryptamine receptor 2B): pKi 7; gpcr
- HTR2A (5-hydroxytryptamine receptor 2A): pKi 7.2; gpcr
- CHRM1 (cholinergic receptor muscarinic 1): pKi 7.7; gpcr
- CHRM4 (cholinergic receptor muscarinic 4): pKi 6.94; gpcr
